Gene list: PMC3060339-emmm0003-0089-SD1.pdf-26-ENSG00000104447 TRPS1
Species: Homo sapiens
Database: Enrichr library Rummagene transcription factors
Study: PMC3060339
Set type: gene sets mined from supplementary tables of open-access papers
Resource: https://rummagene.com/

Genes (16):
PTGS1, GAPVD1, DNAAF11, ST3GAL1, TRAF1, TRPS1, ABCA1, PRUNE2, NR6A1, FNBP1, SCAI, CCDC171, TG, WDR38, DYNC2I2, SLA
